Gene list: ChIP_RCOR2_21632747
Species: Homo sapiens
Database: Harmonizome dataset ESCAPE Omics Signatures of Genes and Proteins for Stem Cells
Study: PMID:21632747
Set type: PubMedID
Association: gene-PubMedID associations by PubMedID of publication reporting gene signature
Measurement: association by data aggregation

Genes (323):
GUSB, UNC5A, NCOA3, RRN3, PRSS3, ZBTB45, D2HGDH, RUSC2, HOMER3, CTIF, KCNK9, ITSN2, TLE3, RAB11A, TMPRSS13, DIDO1, SLC12A4, CACNG3, NPAS4, SEMA3E, DCLK2, ADGRE5, CD37, TNFSF11, SH3RF1,
ABCA3, POLRMT, SEMA5B, SPPL2C, PMP22, PADI3, POU5F1, RNF44, MACROH2A2, SASH1, IL12RB1, VSTM2L, PSMB2, GDF15, SPMIP8, CYB5R4, TIMP4, CDKN2C, CDH3, TERC, SH3PXD2B, PIK3AP1, ENDOV, HSP90AA1, FIGLA,
ARMC5, CHD9, SPOCK1, CFAP45, ENDOG, QRFP, SDK2, MCMBP, TAS1R3, NTNG2, ESD, SAXO6, DNAH8, RUNX3, LMX1B, CUX2, TDH, CCDC57, AASDHPPT, CCDC124, MED1, CSRNP1, ARK2C, RIGI, SRRM3,
PARP1, ZFYVE27, GNPNAT1, C17orf100, RPH3A, ANKRD6, RC3H2, C1QA, SNTG1, GTF3C6, PLD1, ZNF616, SLC1A4, SLC17A9, MLLT6, ZNF423, SYTL3, GOT1, USP28, PLA2G4C, ZNF335, MTDH, STMN3, NCK1, ITPR3,
TTC29, SGO2, MC2R, NSL1, PIEZO1, MFAP2, PDE8A, MAPK8IP2, FOXD3, JUP, SPOP, TESMIN, OTUD7B, DST, A4GALT, RNF168, MIR23A, ZNF326, PDE9A, STPG1, NUDT4, PECR, VANGL1, CRY1, RRS1,
TRIM61, SRC, C20orf96, DGKH, ANO8, PADI4, GGNBP1, CRLF2, SLC31A2, PRRC2B, HIC1, ARRDC2, SULF1, NDUFB7, NCS1, KAT6A, SEZ6L, ARHGAP5, CLGN, CASQ2, VRK1, IGSF21, SCAMP1, SMO, CLEC10A,
MTMR7, CNGA3, FBXO46, HHAT, SIAH1, FAM13C, NKX2-5, PRKAB2, ATCAY, MYCN, AKTIP, SMARCD1, TCL1A, ZNF689, MIMS1, TMPRSS6, ANG, PHOSPHO2, DDX60, SUFU, TTC17, SWSAP1, IGF2BP2, HMGB1, GPCPD1,
SLC35C1, ADAD2, ICA1L, CELSR3, PABPC1, MIR598, PHF21B, PPP1CC, RBM6, GTF2IRD1, MMS22L, FCGR1A, SLC10A7, XPA, CCDC60, CHGA, EXD1, SIRT1, SNTA1, PXMP2, RARS1, ZDHHC11, GYS2, MED24, ATF7IP2,
TEX14, POLR1HASP, ARHGAP27, MYO1A, RPS24, FBXL16, HAPLN4, CACNG2, BST2, SLC5A5, COX6C, TTC9B, NID2, SOX18, PDE4A, SLC2A8, SHFL, PLA2G4B, APBB1IP, BCL9, AFF1, SMAD7, ERICH1, CEP70, C4B,
RGMA, BEGAIN, L1CAM, PPCDC, ORC2, PCBP1, EDEM3, LYPD5, COL18A1, NQO2, SLC25A3, PPM1B, PSMD7, CCNC, RPS19, GSTT2, RBPJ, TGIF1, FBLL1, FCHO1, ACYP2, TPD52, CLIP2, PPP1R12C, SLC7A1,
NSD1, TFAP4, ALOX5AP, KCTD15, DNMBP, SFRP2, AANAT, MICOS10, FBLN1, C3AR1, NSUN3, TTLL12, IER2, TJP2, MICU2, GET1, VIM, TNS4, UBAC2, PRG4, IFNGR2, USP7, GLT1D1, PGPEP1, TPPP3,
CELF4, TSPAN5, DNAH17, GMCL1, DRD3, SALL1, GPRIN1, NOS1, HAS3, SMIM17, RNU11, ZBTB7B, NUFIP1, FOXI3, GRHPR, SPACA3, COX16, NEUROD2, COLGALT1, SIDT1, TTC39B, CHGB, SLC39A3, KIF13B, MTCL1,
TRIM24, SULF2, KSR2, SLC2A1, CAPN15, CD8A, CDH4, NR1D2, MB21D2, ARHGEF10L, CRHR1, NFAM1, KLKB1, ACTR2, GALR1, APEH, NPY1R, ZNF443, FADS1, SUMO3, PNPLA1, TNRC6B, CHD2
